Organism: Mus musculus
Source: MSigDB 2026.2.Mm, Mammalian Phenotype Ontology

Members (8):
- Ccl2 (C-C motif chemokine ligand 2)
- Ccr2 (C-C motif chemokine receptor 2)
- Cd36 (CD36 molecule)
- Cd46 (CD46 antigen, complement regulatory protein)
- Efemp1 (epidermal growth factor-containing fibulin-like extracellular matrix protein 1)
- Ldlr (low density lipoprotein receptor)
- Ppargc1a (peroxisome proliferative activated receptor, gamma, coactivator 1 alpha)
- Ptgs2 (prostaglandin-endoperoxide synthase 2)

Gene list: MP_ABNORMAL_CHORIOCAPILLARIS_MORPHOLOGY
any structural anomaly of the capillaries forming the inner vascular layer of the choroid of the eye
Exact source: MP:0006238
